xanthine transport
Aspergillus nidulans FGSC A4, Gene Ontology annotations

The directed movement of xanthine into, out of or within a cell, or between cells, by means of some agent such as a transporter or pore. Xanthine (2,6-dihydroxypurine) is a purine formed in the metabolic breakdown of guanine, but is not present in nucleic acids.

Identifier: GO:0042906
Synonyms: xanthine transmembrane transport
Parent terms: is a purine nucleobase transport
Aspect: biological process
Evidence codes: IBA biological aspect of ancestor; IDA direct assay; IMP mutant phenotype

Genes annotated directly (2):
- uapA: involved in, IBA | acts upstream of or within, IDA PMID:16096268; IDA PMID:16923727; IMP PMID:21722649
- uapC: involved in, IBA
